# Hyperacusis

Organism: Homo sapiens
Source: Rat Genome Database disease ontology annotations
Evidence codes: IAGP association of genotype and phenotype

An abnormally disproportionate increase in the sensation of loudness in response to auditory stimuli of normal volume. COCHLEAR DISEASES; VESTIBULOCOCHLEAR NERVE DISEASES; FACIAL NERVE DISEASES; STAPES SURGERY; and other disorders may be associated with this condition.

Genes annotated directly (98):
- ABCB4 (ATP binding cassette subfamily B member 4): IAGP from ClinVar PMID:17726488
- ACADM (acyl-CoA dehydrogenase medium chain): IAGP from ClinVar PMID:11346377
- ADAMTS2 (ADAM metallopeptidase with thrombospondin type 1 motif 2): IAGP from ClinVar PMID:28492532
- ALDH18A1 (aldehyde dehydrogenase 18 family member A1): IAGP from ClinVar PMID:28492532
- ALMS1 (ALMS1 centrosome and basal body associated protein): IAGP from ClinVar PMID:28492532
- ATP1A3 (ATPase Na+/K+ transporting subunit alpha 3): IAGP from ClinVar PMID:25741868
- ATP2A1 (ATPase sarcoplasmic/endoplasmic reticulum Ca2+ transporting 1): IAGP from ClinVar PMID:28492532
- ATP7B (ATPase copper transporting beta): IAGP from ClinVar PMID:18373411
- ATRX (ATRX chromatin remodeler): IAGP from ClinVar PMID:25741868
- BICD2 (BICD cargo adaptor 2): IAGP from ClinVar PMID:28492532
- BRAF (B-Raf proto-oncogene, serine/threonine kinase): IAGP from ClinVar PMID:17704260
- BRCA2 (BRCA2 DNA repair associated): IAGP from ClinVar PMID:10882858; IAGP from ClinVar PMID:21741379
- BTD (biotinidase): IAGP from ClinVar PMID:10206677
- CACNA1H (calcium voltage-gated channel subunit alpha1 H): IAGP from ClinVar PMID:15048902
- CARD11 (caspase recruitment domain family member 11): IAGP from ClinVar PMID:28492532
- CARS2 (cysteinyl-tRNA synthetase 2, mitochondrial): IAGP from ClinVar PMID:28492532
- CDK5RAP2 (CDK5 regulatory subunit associated protein 2): IAGP from ClinVar PMID:27391121
- CEP152 (centrosomal protein 152): IAGP from ClinVar PMID:18414213
- CFTR (CF transmembrane conductance regulator): IAGP from ClinVar PMID:11186891
- CHAT (choline O-acetyltransferase): IAGP from ClinVar PMID:28492532
- CHD5 (chromodomain helicase DNA binding protein 5): IAGP from ClinVar PMID:25741868
- CHEK2 (checkpoint kinase 2): IAGP from ClinVar PMID:10617473
- CHRNB2 (cholinergic receptor nicotinic beta 2 subunit): IAGP from ClinVar PMID:26467025
- COASY (Coenzyme A synthase): IAGP from ClinVar PMID:25741868
- COL11A2 (collagen type XI alpha 2 chain): IAGP from ClinVar PMID:15922184
- COL12A1 (collagen type XII alpha 1 chain): IAGP from ClinVar PMID:25741868; IAGP from ClinVar PMID:28492532
- COL1A1 (collagen type I alpha 1 chain): IAGP from ClinVar PMID:16786509
- COL1A2 (collagen type I alpha 2 chain): IAGP from ClinVar PMID:12362985
- COL2A1 (collagen type II alpha 1 chain): IAGP from ClinVar PMID:17078022
- COL3A1 (collagen type III alpha 1 chain): IAGP from ClinVar PMID:20301667; IAGP from ClinVar PMID:25741868
- COL5A1 (collagen type V alpha 1 chain): IAGP from ClinVar PMID:28492532
- CPS1 (carbamoyl-phosphate synthase 1): IAGP from ClinVar PMID:21120950
- CR2 (complement C3d receptor 2): IAGP from ClinVar PMID:28492532
- CSGALNACT1 (chondroitin sulfate N-acetylgalactosaminyltransferase 1): IAGP from ClinVar PMID:28492532
- DCTN1 (dynactin subunit 1): IAGP from ClinVar PMID:28492532
- DIAPH1 (diaphanous related formin 1): IAGP from ClinVar PMID:28492532
- DMD (dystrophin): IAGP from ClinVar PMID:25741868
- DOCK8 (dedicator of cytokinesis 8): IAGP from ClinVar PMID:28492532
- DSP (desmoplakin): IAGP from ClinVar PMID:25741868
- EARS2 (glutamyl-tRNA synthetase 2, mitochondrial): IAGP from ClinVar PMID:22492562
- ELN (elastin): IAGP from ClinVar PMID:10942104
- EMC1 (ER membrane protein complex subunit 1): IAGP from ClinVar PMID:25741868
- FASLG (Fas ligand): IAGP from ClinVar PMID:28492532
- FAT1 (FAT atypical cadherin 1): IAGP from ClinVar PMID:28492532
- FBN2 (fibrillin 2): IAGP from ClinVar PMID:24033266; IAGP from ClinVar PMID:28492532
- FLNA (filamin A): IAGP from ClinVar PMID:25741868
- GFER (growth factor, augmenter of liver regeneration): IAGP from ClinVar PMID:25741868
- HCN4 (hyperpolarization activated cyclic nucleotide gated potassium channel 4): IAGP from ClinVar PMID:25741868
- HEXA (hexosaminidase subunit alpha): IAGP from ClinVar; IAGP from ClinVar PMID:23852624; IAGP from ClinVar PMID:25741868
- KCNT1 (potassium sodium-activated channel subfamily T member 1): IAGP from ClinVar PMID:25741868
- KDM5B (lysine demethylase 5B): IAGP from ClinVar PMID:28492532
- KDM5C (lysine demethylase 5C): IAGP from ClinVar; IAGP from ClinVar PMID:28492532
- KIT (KIT proto-oncogene, receptor tyrosine kinase): IAGP from ClinVar PMID:25741868
- LIG4 (DNA ligase 4): IAGP from ClinVar PMID:28492532
- LRSAM1 (leucine rich repeat and sterile alpha motif containing 1): IAGP from ClinVar PMID:25741868
- LTBP2 (latent transforming growth factor beta binding protein 2): IAGP from ClinVar PMID:28492532
- LZTS1 (leucine zipper tumor suppressor 1): IAGP from ClinVar PMID:28492532
- MAP2K2 (mitogen-activated protein kinase kinase 2): IAGP from ClinVar PMID:16439621; IAGP from ClinVar PMID:22753777
- MCPH1 (microcephalin 1): IAGP from ClinVar PMID:28492532
- MLH1 (mutL homolog 1): IAGP from ClinVar PMID:25741868
- MORC2 (MORC family CW-type zinc finger 2): IAGP from ClinVar PMID:25741868
- MPI (mannose phosphate isomerase): IAGP from ClinVar PMID:28492532
- MRPL3 (mitochondrial ribosomal protein L3): IAGP from ClinVar PMID:28492532
- MRTFA (myocardin related transcription factor A): IAGP from ClinVar PMID:28492532
- MT-ATP6 (mitochondrially encoded ATP synthase 6): IAGP from ClinVar PMID:25741868
- MT-TA (mitochondrially encoded tRNA alanine): IAGP from ClinVar PMID:16476954
- MT-TE (mitochondrially encoded tRNA glutamic acid): IAGP from ClinVar PMID:28027978
- MYO7A (myosin VIIA): IAGP from ClinVar PMID:18181211
- NADK2 (NAD kinase 2, mitochondrial): IAGP from ClinVar PMID:28492532
- NEB (nebulin): IAGP from ClinVar PMID:25205138; IAGP from ClinVar PMID:25741868
- NSD1 (nuclear receptor binding SET domain protein 1): IAGP from ClinVar PMID:15942875
- OPA3 (outer mitochondrial membrane lipid metabolism regulator OPA3): IAGP from ClinVar PMID:25741868
- PCCB (propionyl-CoA carboxylase subunit beta): IAGP from ClinVar PMID:28492532
- PCNT (pericentrin): IAGP from ClinVar PMID:28492532
- POGZ (pogo transposable element derived with ZNF domain): IAGP from ClinVar PMID:25741868
- POLE (DNA polymerase epsilon, catalytic subunit): IAGP from ClinVar PMID:28492532
- POLG (DNA polymerase gamma, catalytic subunit): IAGP from ClinVar PMID:28492532
- RET (ret proto-oncogene): IAGP from ClinVar PMID:25741868
- RUNX1 (RUNX family transcription factor 1): IAGP from ClinVar PMID:23753029
- RYR1 (ryanodine receptor 1): IAGP from ClinVar PMID:25741868
- SACS (sacsin molecular chaperone): IAGP from ClinVar PMID:19779133
- SCN5A (sodium voltage-gated channel alpha subunit 5): IAGP from ClinVar PMID:12106943
- SLC2A1 (solute carrier family 2 member 1): IAGP from ClinVar PMID:25741868
- SLC2A10 (solute carrier family 2 member 10): IAGP from ClinVar PMID:17935213
- SLC39A13 (solute carrier family 39 member 13): IAGP from ClinVar PMID:28492532
- SLC6A8 (solute carrier family 6 member 8): IAGP from ClinVar PMID:25741868
- SMAD3 (SMAD family member 3): IAGP from ClinVar PMID:25741868
- SPG11 (SPG11 vesicle trafficking associated, spatacsin): IAGP from ClinVar PMID:18079167
- SPG7 (SPG7 matrix AAA peptidase subunit, paraplegin): IAGP from ClinVar PMID:21623769; IAGP from ClinVar PMID:25741868
- STRA6 (signaling receptor and transporter of retinol STRA6): IAGP from ClinVar PMID:19839040
- SYNE2 (spectrin repeat containing nuclear envelope protein 2): IAGP from ClinVar PMID:28492532
- TBX1 (T-box transcription factor 1): IAGP from ClinVar PMID:28492532
- TLK2 (tousled like kinase 2): IAGP from ClinVar PMID:28492532
- TMC1 (transmembrane channel like 1): IAGP from ClinVar PMID:24033266
- TNFRSF13B (TNF receptor superfamily member 13B): IAGP from ClinVar PMID:16007086
- TNXB (tenascin XB): IAGP from ClinVar PMID:25741868
- YARS2 (tyrosyl-tRNA synthetase 2): IAGP from ClinVar PMID:25741868
- ZSWIM6 (zinc finger SWIM-type containing 6): IAGP from ClinVar PMID:28492532

Genes annotated directly: IAGP from ClinVar (25):
AGO2 ANK2 ASH1L ATP2B1 CHD2 CHD8 CRYAA DHX29 DYNC1H1 HNRNPU HSPB1 LRP5 LTBP4 MT-ND4 NFIB NPRL3 PNPLA3 PPP2R2B SCAF1 SCN8A SHANK2 SMS SON TFG ZNF469

Identifier: DOID:9003539
Synonyms: Auditory Hyperesthesia; Auditory Hyperesthesias; Hyperacuses; Hyperacusia; Hyperacusias; Loudness Perception Disturbance
Parent terms: is a Hearing Disorders
